Organism: Drosophila melanogaster
Source: FlyEnrichr library GO Biological Process GeneRIF Predicted zscore
Set type: genes predicted for the term from their co-expression with genes already linked to it

Genes (60):
- ara (araucan)
- bou (boudin)
- bowl (brother of odd with entrails limited)
- Cad99C (Cadherin 99C)
- CBP (sarcoplasmic calcium-binding protein)
- ci (cubitus interruptus)
- CtBP (C-terminal Binding Protein)
- Dbp80 (Dead box protein 80)
- Dlish (Dachs ligand with SH3s)
- dlp (dally-like)
- ds (dachsous)
- ec (echinus)
- ed (echinoid)
- Egfr (Epidermal growth factor receptor)
- en (engrailed)
- esn (espinas)
- exd (extradenticle)
- Fas3 (Fasciclin 3)
- fj (four-jointed)
- fng (fringe)
- ft (fat)
- fz (frizzled)
- fz2 (frizzled 2)
- GILT1 (Gamma-interferon-inducible lysosomal thiol reductase 1)
- Gli (Gliotactin)
- grh (grainy head)
- grn (grain)
- heph (hephaestus)
- ihog (interference hedgehog)
- Inx2 (Innexin 2)
- Inx3 (Innexin 3)
- kkv (krotzkopf verkehrt)
- klar (klarsicht)
- knk (knickkopf)
- magu (magu)
- mav (maverick)
- mth (methuselah)
- N (Notch)
- Nrg (Neuroglian)
- Nrx-IV (Neurexin IV)
- numb (numb)
- ogre (optic ganglion reduced)
- PlexB (Plexin B)
- PPO2 (Prophenoloxidase 2)
- Ptp10D (Protein tyrosine phosphatase 10D)
- qsm (quasimodo)
- rols (rolling pebbles)
- rumi (rumi)
- sas (stranded at second)
- shg (shotgun)
- sinu (sinuous)
- sn (singed)
- tkv (thickveins)
- Toll-7 (Toll-7)
- Tollo (tollo)
- uif (uninflatable)
- vari (varicose)
- vg (vestigial)
- wg (wingless)
- Wnt5 (Wnt oncogene analog 5)

Gene set: valine metabolic process (GO:0006573)
